VIRMA (Homo sapiens): relations recorded in curated interaction databases (part 4 of 4)

VIRMA interacts with SRSF6 (BioGRID) [PMID 33961781]; SSB (BioGRID) [PMID 29507755]; SSBP1 (BioGRID) [PMID 29507755]; SSH1 (BioGRID) [PMID 29507755]; SSH2 (BioGRID) [PMID 29507755]; SSR1 (BioGRID) [PMID 29507755]; SSR3 (BioGRID) [PMID 29507755]; SSR4 (BioGRID) [PMID 29507755]; SSR4P1 (BioGRID) [PMID 29507755]; SSRP1 (BioGRID) [PMID 35271311, 35831314]; ST3GAL1 (BioGRID) [PMID 29507755]; ST3GAL2 (BioGRID) [PMID 29507755]; STAG1 (BioGRID) [PMID 29507755]; STAG2 (BioGRID) [PMID 29507755]; STARD13 (BioGRID) [PMID 29507755]; STARD8 (BioGRID) [PMID 29507755]; STARD9 (BioGRID) [PMID 29507755]; STAT3 (BioGRID) [PMID 29507755]; STIP1 (BioGRID) [PMID 29507755]; STK10 (BioGRID) [PMID 29507755]; STK3 (BioGRID) [PMID 29507755]; STK38 (BioGRID) [PMID 29507755]; STK38L (BioGRID) [PMID 29507755]; STOML2 (BioGRID) [PMID 29507755]; STON1 (BioGRID) [PMID 29507755].
VIRMA interacts with STON2 (BioGRID) [PMID 29507755]; STOX2 (BioGRID) [PMID 29507755]; STRAP (BioGRID) [PMID 29507755]; STRIP1 (BioGRID) [PMID 29507755]; STRN (BioGRID) [PMID 29507755]; STT3A (BioGRID) [PMID 29507755]; STT3B (BioGRID) [PMID 29507755]; STXBP1 (BioGRID) [PMID 29507755]; STXBP4 (BioGRID) [PMID 29507755]; STXBP5 (BioGRID) [PMID 29507755]; SUGP2 (BioGRID) [PMID 29507755]; SULF2 (BioGRID) [PMID 29507755]; SUN2 (BioGRID) [PMID 29507755]; SUPT16H (BioGRID) [PMID 29507755, 35831314]; SUPT6H (BioGRID) [PMID 29507755]; SURF4 (BioGRID) [PMID 29507755]; SUSD1 (BioGRID) [PMID 29507755]; SUZ12 (BioGRID) [PMID 29507755]; SV2B (BioGRID) [PMID 29507755]; SVEP1 (BioGRID) [PMID 29507755]; SVIL (BioGRID) [PMID 29507755]; SWAP70 (BioGRID) [PMID 29507755]; SYDE2 (BioGRID) [PMID 29507755]; SYMPK (BioGRID) [PMID 29507755]; SYNCRIP (BioGRID) [PMID 29507755].
VIRMA interacts with SYNE1 (BioGRID) [PMID 29507755]; SYNE2 (BioGRID) [PMID 29507755]; SYNJ2 (BioGRID) [PMID 29507755]; SYNM (BioGRID) [PMID 29507755]; SYNPO (BioGRID) [PMID 29507755]; SYNRG (BioGRID) [PMID 29507755]; SYPL1 (BioGRID) [PMID 29507755]; SZT2 (BioGRID) [PMID 29507755]; TAB1 (BioGRID) [PMID 29507755]; TACC1 (BioGRID) [PMID 29507755]; TACC2 (BioGRID) [PMID 29507755]; TACC3 (BioGRID) [PMID 29507755]; TADA2B (BioGRID) [PMID 29507755]; TAF1 (BioGRID) [PMID 29507755]; TAF3 (BioGRID) [PMID 29507755]; TAF4 (BioGRID) [PMID 29507755]; TAF4B (BioGRID) [PMID 29507755]; TAGLN2 (BioGRID) [PMID 29507755]; TANC1 (BioGRID) [PMID 29507755]; TANC2 (BioGRID) [PMID 29507755]; TANGO6 (BioGRID) [PMID 29507755]; TAOK1 (BioGRID) [PMID 29507755]; TAOK3 (BioGRID) [PMID 29507755]; TAP1 (BioGRID) [PMID 29507755]; TARDBP (BioGRID) [PMID 29507755].
VIRMA interacts with TARS1 (BioGRID) [PMID 29507755]; TARS3 (BioGRID) [PMID 29507755]; TAS1R3 (BioGRID) [PMID 29507755]; TASOR2 (BioGRID) [PMID 29507755]; TASP1 (BioGRID) [PMID 29507755]; TATDN2 (BioGRID) [PMID 29507755]; TBC1D1 (BioGRID) [PMID 29507755]; TBC1D14 (BioGRID) [PMID 29507755]; TBC1D16 (BioGRID) [PMID 29507755]; TBC1D30 (BioGRID) [PMID 29507755]; TBC1D4 (BioGRID) [PMID 29507755]; TBC1D9 (BioGRID) [PMID 29507755]; TBC1D9B (BioGRID) [PMID 29507755]; TBL1X (BioGRID) [PMID 29507755]; TBL1XR1 (BioGRID) [PMID 29507755]; TBR1 (BioGRID) [PMID 29507755]; TCAF1 (BioGRID) [PMID 29507755]; TCF20 (BioGRID) [PMID 29507755]; TCOF1 (BioGRID) [PMID 29507755]; TCP1 (BioGRID) [PMID 29507755]; TCP11L1 (BioGRID) [PMID 29507755]; TCP11L2 (BioGRID) [PMID 29507755]; TDRD9 (BioGRID) [PMID 29507755]; TECPR2 (BioGRID) [PMID 29507755]; TECR (BioGRID) [PMID 29507755].
VIRMA interacts with TEF (BioGRID) [PMID 29507755]; TENM3 (BioGRID) [PMID 29507755]; TENT4B (BioGRID) [PMID 29507755]; TEP1 (BioGRID) [PMID 29507755]; TERC (BioGRID) [PMID 29507755]; TERF2 (BioGRID) [PMID 20811636]; TET2 (BioGRID) [PMID 29507755]; TET3 (BioGRID) [PMID 29507755]; TEX2 (BioGRID) [PMID 29507755]; TFG (BioGRID) [PMID 29507755]; TFRC (BioGRID) [PMID 29507755]; TGFBR1 (BioGRID) [PMID 29507755]; TGFBR2 (BioGRID) [PMID 29507755]; TGFBR3 (BioGRID) [PMID 29507755]; TGFBRAP1 (BioGRID) [PMID 29507755]; TGS1 (BioGRID) [PMID 29507755]; THADA (BioGRID) [PMID 29507755]; THBS1 (BioGRID) [PMID 29507755]; THOC2 (IntAct/BioGRID) [PMID 26496610, 29507755]; THRIL (BioGRID) [PMID 29507755]; THSD4 (BioGRID) [PMID 29507755]; TIAM1 (BioGRID) [PMID 29507755]; TICAM2 (BioGRID) [PMID 29507755]; TICRR (BioGRID) [PMID 29507755]; TIGD5 (BioGRID) [PMID 29507755].
VIRMA interacts with TIMELESS (BioGRID) [PMID 29507755]; TIMM44 (BioGRID) [PMID 29507755]; TIMM50 (BioGRID) [PMID 29507755]; TJP1 (BioGRID) [PMID 29507755]; TJP2 (BioGRID) [PMID 29507755]; TKT (BioGRID) [PMID 29507755]; TLE1 (BioGRID) [PMID 29507755]; TLE3 (BioGRID) [PMID 29507755]; TLE4 (BioGRID) [PMID 29507755]; TLN1 (BioGRID) [PMID 29507755]; TLN2 (BioGRID) [PMID 29507755]; TLR3 (BioGRID) [PMID 29507755]; TMCC1 (BioGRID) [PMID 29507755]; TMCC3 (BioGRID) [PMID 29507755]; TMCO1 (BioGRID) [PMID 29507755]; TMED10 (BioGRID) [PMID 29507755]; TMED2 (BioGRID) [PMID 29507755]; TMED5 (BioGRID) [PMID 29507755]; TMED7 (BioGRID) [PMID 29507755]; TMED7-TICAM2 (BioGRID) [PMID 29507755]; TMED9 (BioGRID) [PMID 29507755]; TMEM102 (BioGRID) [PMID 29507755]; TMEM131L (BioGRID) [PMID 29507755]; TMEM140 (BioGRID) [PMID 29507755]; TMEM160 (BioGRID) [PMID 29395067].
VIRMA interacts with TMEM165 (BioGRID) [PMID 29507755]; TMEM245 (BioGRID) [PMID 29507755]; TMEM30A (BioGRID) [PMID 29507755]; TMEM33 (BioGRID) [PMID 29507755]; TMEM43 (BioGRID) [PMID 29507755]; TMEM63B (BioGRID) [PMID 29507755]; TMF1 (BioGRID) [PMID 29507755]; TMOD3 (BioGRID) [PMID 29507755]; TMPO (BioGRID) [PMID 29507755]; TMSB4Y (BioGRID) [PMID 33961781]; TMTC1 (BioGRID) [PMID 29507755]; TMTC2 (BioGRID) [PMID 29507755]; TMTC3 (BioGRID) [PMID 29507755]; TNC (BioGRID) [PMID 29507755]; TNFAIP3 (BioGRID) [PMID 29507755]; TNIK (BioGRID) [PMID 29507755]; TNIP2 (BioGRID) [PMID 27609421]; TNKS (BioGRID) [PMID 29507755]; TNPO1 (BioGRID) [PMID 29507755]; TNPO3 (BioGRID) [PMID 29507755]; TNRC18 (BioGRID) [PMID 29507755]; TNRC6B (BioGRID) [PMID 29507755]; TNRC6C (BioGRID) [PMID 29507755]; TNS1 (BioGRID) [PMID 29507755]; TNS3 (BioGRID) [PMID 29507755].
VIRMA interacts with TOGARAM1 (BioGRID) [PMID 29507755]; TOP1 (BioGRID) [PMID 29507755, 35271311]; TOP1P1 (BioGRID) [PMID 29507755]; TOP2A (BioGRID) [PMID 29507755]; TOP2B (BioGRID) [PMID 29507755]; TOPBP1 (BioGRID) [PMID 29507755]; TOR1A (BioGRID) [PMID 29507755]; TOR1AIP1 (BioGRID) [PMID 29507755]; TP53BP1 (BioGRID) [PMID 29507755]; TP53BP2 (BioGRID) [PMID 29507755]; TPI1 (BioGRID) [PMID 29507755]; TPM2 (BioGRID) [PMID 29507755]; TPPP (BioGRID) [PMID 29507755]; TPR (BioGRID) [PMID 29507755]; TPST1 (BioGRID) [PMID 29507755]; TPX2 (BioGRID) [PMID 29507755]; TRAF3 (BioGRID) [PMID 29507755]; TRAK1 (BioGRID) [PMID 29507755]; TRAK2 (BioGRID) [PMID 29507755]; TRAM2 (BioGRID) [PMID 29507755]; TRAP1 (BioGRID) [PMID 29507755]; TRAPPC10 (BioGRID) [PMID 29507755]; TRAPPC11 (BioGRID) [PMID 29507755]; TRAPPC9 (BioGRID) [PMID 29507755]; TRERF1 (BioGRID) [PMID 29507755].
VIRMA interacts with TRIB1 (BioGRID) [PMID 29507755]; TRIM2 (BioGRID) [PMID 29507755]; TRIM21 (BioGRID) [PMID 29507755]; TRIM23 (BioGRID) [PMID 29507755]; TRIM28 (IntAct/BioGRID) [PMID 29507755, 29955894]; TRIM33 (BioGRID) [PMID 29507755]; TRIM37 (BioGRID) [PMID 29507755]; TRIM4 (BioGRID) [PMID 29507755]; TRIM56 (BioGRID) [PMID 29507755]; TRIM67 (BioGRID) [PMID 36215168]; TRIO (BioGRID) [PMID 29507755]; TRIP11 (BioGRID) [PMID 29507755]; TRIP12 (BioGRID) [PMID 29507755]; TRIP13 (BioGRID) [PMID 29507755]; TRMT10A (BioGRID) [PMID 29507755]; TRMT44 (BioGRID) [PMID 29507755]; TRPS1 (BioGRID) [PMID 29507755]; TRRAP (BioGRID) [PMID 29507755]; TSC22D2 (BioGRID) [PMID 29507755]; TSHZ1 (BioGRID) [PMID 29507755]; TSHZ2 (BioGRID) [PMID 29507755]; TSNAX (IntAct/BioGRID) [PMID 26496610]; TSPAN11 (BioGRID) [PMID 29507755]; TSPYL6 (IntAct/BioGRID) [PMID 28514442, 33961781]; TTBK2 (BioGRID) [PMID 29507755].
VIRMA interacts with TTC12 (BioGRID) [PMID 29507755]; TTC21B (BioGRID) [PMID 29507755]; TTC27 (BioGRID) [PMID 29507755]; TTC28 (BioGRID) [PMID 29507755]; TTC3 (BioGRID) [PMID 29507755]; TTF2 (BioGRID) [PMID 29507755]; TTI1 (BioGRID) [PMID 29507755]; TTLL12 (BioGRID) [PMID 29507755]; TTLL4 (BioGRID) [PMID 29507755]; TTLL5 (BioGRID) [PMID 29507755]; TTLL7 (BioGRID) [PMID 29507755]; TTPAL (BioGRID) [PMID 29507755]; TUBA1B (BioGRID) [PMID 29507755]; TUBA4A (BioGRID) [PMID 29507755]; TUBAL3 (BioGRID) [PMID 29507755]; TUBB (BioGRID) [PMID 29507755]; TUBB3 (BioGRID) [PMID 29507755]; TUBB4B (BioGRID) [PMID 29507755]; TUBB6 (BioGRID) [PMID 29507755]; TUBGCP2 (BioGRID) [PMID 29507755]; TUBGCP5 (BioGRID) [PMID 29507755]; TUFM (BioGRID) [PMID 29507755]; TUG1 (BioGRID) [PMID 29507755]; TULP4 (BioGRID) [PMID 29507755]; TUT7 (BioGRID) [PMID 29507755].
VIRMA interacts with TVP23C (BioGRID) [PMID 29507755]; TVP23C-CDRT4 (BioGRID) [PMID 29507755]; TXLNG (BioGRID) [PMID 29507755]; TXN (BioGRID) [PMID 29507755]; TXNDC5 (BioGRID) [PMID 29507755]; TXNRD3 (BioGRID) [PMID 29507755]; U2AF2 (BioGRID) [PMID 26641092, 29507755]; U2SURP (BioGRID) [PMID 29507755]; UBA1 (BioGRID) [PMID 29507755]; UBA52 (BioGRID) [PMID 29507755]; UBAP2L (BioGRID) [PMID 29507755]; UBASH3B (BioGRID) [PMID 29507755]; UBB (BioGRID) [PMID 29507755]; UBC (BioGRID) [PMID 29507755]; UBE2O (BioGRID) [PMID 29507755]; UBE3A (BioGRID) [PMID 29507755]; UBE3C (BioGRID) [PMID 29507755]; UBE4A (BioGRID) [PMID 29507755]; UBE4B (BioGRID) [PMID 29507755]; UBN1 (BioGRID) [PMID 29507755]; UBN2 (BioGRID) [PMID 29507755]; UBR1 (BioGRID) [PMID 29507755]; UBR2 (BioGRID) [PMID 29507755]; UBR3 (BioGRID) [PMID 29507755]; UBR4 (BioGRID) [PMID 29507755].
VIRMA interacts with UBR5 (BioGRID) [PMID 29507755]; UBTF (BioGRID) [PMID 29507755]; UBXN7 (BioGRID) [PMID 29507755]; UFSP1 (BioGRID) [PMID 29507755]; UGGT1 (BioGRID) [PMID 29507755]; ULK4 (BioGRID) [PMID 29507755]; UNC13B (BioGRID) [PMID 29507755]; UPF1 (BioGRID) [PMID 29507755]; UPF2 (BioGRID) [PMID 29507755]; UQCR10 (BioGRID) [PMID 29507755]; UQCRB (BioGRID) [PMID 29507755]; UQCRC1 (BioGRID) [PMID 29507755]; UQCRC2 (BioGRID) [PMID 29507755]; URB1 (BioGRID) [PMID 29507755]; URB2 (BioGRID) [PMID 29507755]; URI1 (BioGRID) [PMID 29507755]; USF3 (BioGRID) [PMID 29507755]; USO1 (BioGRID) [PMID 29507755]; USP11 (BioGRID) [PMID 29507755]; USP13 (BioGRID) [PMID 29507755]; USP15 (BioGRID) [PMID 29507755]; USP22 (BioGRID) [PMID 29507755]; USP24 (BioGRID) [PMID 29507755]; USP29 (BioGRID) [PMID 36373629]; USP31 (BioGRID) [PMID 29507755].
VIRMA interacts with USP32 (BioGRID) [PMID 29507755]; USP34 (BioGRID) [PMID 29507755]; USP36 (BioGRID) [PMID 29507755]; USP37 (BioGRID) [PMID 29507755]; USP38 (BioGRID) [PMID 29507755]; USP4 (BioGRID) [PMID 29507755]; USP42 (BioGRID) [PMID 29507755]; USP47 (BioGRID) [PMID 29507755]; USP54 (BioGRID) [PMID 29507755]; USP6NL (BioGRID) [PMID 29507755]; USP7 (BioGRID) [PMID 29507755, 36243803]; USP8 (BioGRID) [PMID 29507755]; USP9X (BioGRID) [PMID 29507755]; UTP14C (BioGRID) [PMID 29507755]; UTP20 (BioGRID) [PMID 29507755]; UTP25 (BioGRID) [PMID 29507755]; UTRN (BioGRID) [PMID 29507755]; VANGL1 (BioGRID) [PMID 29507755]; VAPA (BioGRID) [PMID 29507755]; VARS1 (BioGRID) [PMID 29507755]; VASN (BioGRID) [PMID 29507755]; VASP (BioGRID) [PMID 29507755]; VAV2 (BioGRID) [PMID 29507755]; VBP1 (BioGRID) [PMID 29507755]; VCL (BioGRID) [PMID 29507755].
VIRMA interacts with VCP (BioGRID) [PMID 29395067, 29507755]; VCPIP1 (BioGRID) [PMID 29507755]; VDAC1 (BioGRID) [PMID 29507755]; VDAC2 (BioGRID) [PMID 29507755]; VDAC3 (BioGRID) [PMID 29507755]; VESTAR (BioGRID) [PMID 29507755]; VIM (BioGRID) [PMID 29507755]; VIPR2 (BioGRID) [PMID 29507755]; VLDLR (BioGRID) [PMID 29507755]; VMP1 (BioGRID) [PMID 29507755]; VPS13A (BioGRID) [PMID 29507755]; VPS13B (BioGRID) [PMID 29507755]; VPS13C (BioGRID) [PMID 29507755]; VPS13D (BioGRID) [PMID 29507755]; VPS18 (BioGRID) [PMID 29507755]; VPS35L (BioGRID) [PMID 29507755]; VPS39 (BioGRID) [PMID 29507755]; VPS41 (BioGRID) [PMID 29507755]; VPS50 (BioGRID) [PMID 29507755]; VPS53 (BioGRID) [PMID 29507755]; VPS8 (BioGRID) [PMID 29507755]; VTRNA1-2 (BioGRID) [PMID 29507755]; VWA8 (BioGRID) [PMID 29507755]; VWDE (BioGRID) [PMID 29507755]; WAC (BioGRID) [PMID 29395067].
VIRMA interacts with WASF2 (BioGRID) [PMID 29507755]; WASF3 (BioGRID) [PMID 29507755]; WASHC2A (BioGRID) [PMID 29507755]; WASHC2C (BioGRID) [PMID 29507755]; WASHC4 (BioGRID) [PMID 29507755]; WASHC5 (BioGRID) [PMID 29507755]; WBP1L (BioGRID) [PMID 29507755]; WDFY3 (BioGRID) [PMID 29507755]; WDHD1 (BioGRID) [PMID 29507755]; WDR11 (BioGRID) [PMID 35831314]; WDR19 (BioGRID) [PMID 29507755]; WDR44 (BioGRID) [PMID 29507755]; WDR47 (BioGRID) [PMID 29507755]; WDR7 (BioGRID) [PMID 29507755]; WDR77 (BioGRID) [PMID 29507755]; WDR81 (BioGRID) [PMID 29507755]; WDR88 (BioGRID) [PMID 29507755]; WEE1 (BioGRID) [PMID 29507755]; WFS1 (BioGRID) [PMID 29507755]; WHAMMP1 (BioGRID) [PMID 29507755]; WNK1 (BioGRID) [PMID 29507755]; WNK2 (BioGRID) [PMID 29507755]; WTAP (IntAct/BioGRID) [PMID 26344197, 29395067, 29507755, 35831314]; WWC1 (BioGRID) [PMID 29507755]; WWC2 (BioGRID) [PMID 29507755].
VIRMA interacts with WWC3 (BioGRID) [PMID 29507755]; WWP2 (BioGRID) [PMID 29507755]; XAB2 (BioGRID) [PMID 29507755]; XPO1 (BioGRID) [PMID 29507755]; XPO4 (BioGRID) [PMID 29507755]; XPO5 (BioGRID) [PMID 29507755]; XPO7 (BioGRID) [PMID 29507755]; XPOT (BioGRID) [PMID 29507755]; XPR1 (BioGRID) [PMID 29507755]; XRCC5 (BioGRID) [PMID 29507755]; XRCC6 (BioGRID) [PMID 29507755]; XRN1 (BioGRID) [PMID 29507755]; XYLT1 (BioGRID) [PMID 29507755]; YBX1 (BioGRID) [PMID 29507755]; YBX3 (BioGRID) [PMID 29507755]; YEATS2 (BioGRID) [PMID 29507755]; YLPM1 (BioGRID) [PMID 29507755]; YTHDF3 (BioGRID) [PMID 29507755]; YWHAB (IntAct/BioGRID) [PMID 28514442, 29507755, 33961781, 36931259]; YWHAE (IntAct/BioGRID) [PMID 29507755, 35271311, 36931259]; YWHAG (IntAct/BioGRID) [PMID 28514442, 29507755, 33961781, 36931259]; YWHAH (IntAct/BioGRID) [PMID 28514442, 33961781, 36931259]; YWHAQ (IntAct/BioGRID) [PMID 15161933, 28514442, 29507755, 33961781, 36931259]; YWHAZ (IntAct/BioGRID) [PMID 15161933, 29507755, 35271311, 36931259]; ZBED4 (BioGRID) [PMID 29507755].
VIRMA interacts with ZBED6 (BioGRID) [PMID 29507755]; ZBTB10 (BioGRID) [PMID 29507755]; ZBTB20 (BioGRID) [PMID 29507755]; ZBTB21 (BioGRID) [PMID 29507755]; ZBTB37 (BioGRID) [PMID 29507755]; ZBTB38 (BioGRID) [PMID 29507755]; ZBTB40 (BioGRID) [PMID 29507755]; ZBTB41 (BioGRID) [PMID 29507755]; ZBTB42 (BioGRID) [PMID 29507755]; ZBTB46 (BioGRID) [PMID 29507755]; ZBTB7B (BioGRID) [PMID 29507755]; ZC3H11A (BioGRID) [PMID 33961781]; ZC3H12C (BioGRID) [PMID 29507755]; ZC3H13 (IntAct/BioGRID) [PMID 26344197, 29507755, 35831314]; ZC3H14 (BioGRID) [PMID 29507755]; ZC3H18 (IntAct/BioGRID) [PMID 28514442, 29298432, 33961781]; ZC3H4 (BioGRID) [PMID 29507755]; ZC3H6 (BioGRID) [PMID 29507755]; ZC3H7B (BioGRID) [PMID 29507755]; ZC3HAV1 (BioGRID) [PMID 29507755]; ZCCHC14 (BioGRID) [PMID 29507755]; ZCCHC2 (BioGRID) [PMID 29507755]; ZCCHC24 (BioGRID) [PMID 29507755]; ZDBF2 (BioGRID) [PMID 29507755]; ZEB2 (BioGRID) [PMID 29507755].
VIRMA interacts with ZFAT (BioGRID) [PMID 29507755]; ZFC3H1 (BioGRID) [PMID 29507755]; ZFHX3 (BioGRID) [PMID 29507755]; ZFP41 (BioGRID) [PMID 29507755]; ZFP91 (BioGRID) [PMID 35831314]; ZFR (BioGRID) [PMID 29507755]; ZFX (BioGRID) [PMID 29507755]; ZFYVE26 (BioGRID) [PMID 29507755]; ZFYVE9 (BioGRID) [PMID 29507755]; ZGRF1 (BioGRID) [PMID 29507755]; ZHX2 (BioGRID) [PMID 29507755]; ZHX3 (BioGRID) [PMID 29507755]; ZKSCAN1 (BioGRID) [PMID 29507755]; ZKSCAN2 (BioGRID) [PMID 29507755]; ZMIZ1 (BioGRID) [PMID 29507755]; ZMPSTE24 (BioGRID) [PMID 29507755]; ZMYM2 (BioGRID) [PMID 29507755]; ZMYM4 (BioGRID) [PMID 29507755]; ZMYND11 (BioGRID) [PMID 29507755]; ZMYND8 (BioGRID) [PMID 29507755]; ZNF100 (BioGRID) [PMID 29507755]; ZNF106 (BioGRID) [PMID 29507755]; ZNF12 (BioGRID) [PMID 29507755]; ZNF14 (BioGRID) [PMID 29507755]; ZNF142 (BioGRID) [PMID 29507755].
VIRMA interacts with ZNF148 (BioGRID) [PMID 29507755]; ZNF17 (BioGRID) [PMID 29507755]; ZNF184 (BioGRID) [PMID 29507755]; ZNF200 (BioGRID) [PMID 29507755]; ZNF215 (BioGRID) [PMID 29507755]; ZNF217 (BioGRID) [PMID 29507755]; ZNF221 (BioGRID) [PMID 29507755]; ZNF236 (BioGRID) [PMID 29507755]; ZNF254 (BioGRID) [PMID 29507755]; ZNF264 (BioGRID) [PMID 29507755]; ZNF273 (BioGRID) [PMID 29507755]; ZNF275 (BioGRID) [PMID 29507755]; ZNF28 (BioGRID) [PMID 29507755]; ZNF292 (BioGRID) [PMID 29507755]; ZNF304 (BioGRID) [PMID 29507755]; ZNF317 (BioGRID) [PMID 29507755]; ZNF318 (BioGRID) [PMID 29507755]; ZNF319 (BioGRID) [PMID 29507755]; ZNF324 (BioGRID) [PMID 29507755]; ZNF324B (BioGRID) [PMID 29507755]; ZNF329 (BioGRID) [PMID 29507755]; ZNF330 (BioGRID) [PMID 34079125]; ZNF35 (BioGRID) [PMID 29507755]; ZNF398 (BioGRID) [PMID 29507755]; ZNF407 (BioGRID) [PMID 29507755].
VIRMA interacts with ZNF416 (BioGRID) [PMID 29507755]; ZNF417 (BioGRID) [PMID 29507755]; ZNF430 (BioGRID) [PMID 29507755]; ZNF431 (BioGRID) [PMID 29507755]; ZNF436 (BioGRID) [PMID 29507755]; ZNF445 (BioGRID) [PMID 29507755]; ZNF451 (BioGRID) [PMID 29507755]; ZNF460 (BioGRID) [PMID 29507755]; ZNF462 (BioGRID) [PMID 29507755]; ZNF469 (BioGRID) [PMID 29507755]; ZNF473 (BioGRID) [PMID 29507755]; ZNF484 (BioGRID) [PMID 29507755]; ZNF490 (BioGRID) [PMID 29507755]; ZNF507 (BioGRID) [PMID 29507755]; ZNF516 (BioGRID) [PMID 29507755]; ZNF521 (BioGRID) [PMID 29507755]; ZNF526 (BioGRID) [PMID 29507755]; ZNF532 (BioGRID) [PMID 29507755]; ZNF543 (BioGRID) [PMID 29507755]; ZNF555 (BioGRID) [PMID 29507755]; ZNF567 (BioGRID) [PMID 29507755]; ZNF57 (BioGRID) [PMID 29507755]; ZNF571 (BioGRID) [PMID 29507755]; ZNF573 (BioGRID) [PMID 29507755]; ZNF574 (BioGRID) [PMID 29507755].
VIRMA interacts with ZNF589 (BioGRID) [PMID 29507755]; ZNF592 (BioGRID) [PMID 29507755]; ZNF609 (BioGRID) [PMID 29507755]; ZNF611 (BioGRID) [PMID 29507755]; ZNF615 (BioGRID) [PMID 29507755]; ZNF618 (BioGRID) [PMID 29507755]; ZNF623 (BioGRID) [PMID 29507755]; ZNF628 (BioGRID) [PMID 29507755]; ZNF629 (BioGRID) [PMID 29507755]; ZNF638 (BioGRID) [PMID 29507755]; ZNF646 (BioGRID) [PMID 29507755]; ZNF669 (BioGRID) [PMID 29507755]; ZNF675 (BioGRID) [PMID 29507755]; ZNF677 (BioGRID) [PMID 33961781]; ZNF678 (BioGRID) [PMID 29507755]; ZNF687 (BioGRID) [PMID 29507755]; ZNF697 (BioGRID) [PMID 29507755]; ZNF699 (BioGRID) [PMID 29507755]; ZNF70 (BioGRID) [PMID 29507755]; ZNF702P (BioGRID) [PMID 29507755]; ZNF704 (BioGRID) [PMID 29507755]; ZNF714 (BioGRID) [PMID 29507755]; ZNF721 (BioGRID) [PMID 29507755]; ZNF724 (BioGRID) [PMID 29507755]; ZNF765 (BioGRID) [PMID 29507755].
VIRMA interacts with ZNF772 (BioGRID) [PMID 29507755]; ZNF773 (BioGRID) [PMID 29507755]; ZNF777 (BioGRID) [PMID 29507755]; ZNF778 (BioGRID) [PMID 29507755]; ZNF786 (BioGRID) [PMID 29507755]; ZNF79 (BioGRID) [PMID 29507755]; ZNF792 (BioGRID) [PMID 29507755]; ZNF8 (BioGRID) [PMID 29507755]; ZNF800 (BioGRID) [PMID 29507755]; ZNF804A (BioGRID) [PMID 29507755]; ZNF805 (BioGRID) [PMID 29507755]; ZNF808 (BioGRID) [PMID 29507755]; ZNF81 (BioGRID) [PMID 29507755]; ZNF827 (BioGRID) [PMID 29507755]; ZNF831 (BioGRID) [PMID 29507755]; ZNF845 (BioGRID) [PMID 29507755]; ZNF862 (BioGRID) [PMID 29507755]; ZNF865 (BioGRID) [PMID 29507755]; ZNF891 (BioGRID) [PMID 29507755]; ZNF91 (BioGRID) [PMID 29507755]; ZNFX1 (BioGRID) [PMID 29507755]; ZNRF2P1 (BioGRID) [PMID 29507755]; ZNRF3 (BioGRID) [PMID 29507755]; ZRANB1 (BioGRID) [PMID 29507755, 35944360]; ZSCAN20 (BioGRID) [PMID 29507755].
VIRMA interacts with ZSCAN25 (BioGRID) [PMID 29507755]; ZSWIM5 (BioGRID) [PMID 29507755]; ZW10 (BioGRID) [PMID 29507755]; ZXDA (BioGRID) [PMID 29507755]; ZXDC (BioGRID) [PMID 29507755]; ZZEF1 (BioGRID) [PMID 29507755].
VIRMA is in a complex with ACIN1 (CORUM) [PMID 12226669]; ALYREF (CORUM) [PMID 12226669]; AQR (CORUM) [PMID 12226669]; BCAS2 (CORUM) [PMID 12226669]; BMI1 (CORUM) [PMID 15009096]; BUD13 (CORUM) [PMID 12226669]; BUD31 (CORUM) [PMID 12226669]; CACTIN (CORUM) [PMID 12226669]; CBLL1 (IntAct) [PMID 14681455, 24316715, 29507755]; CBX3 (CORUM) [PMID 15009096]; CBX8 (CORUM) [PMID 15009096]; CD2BP2 (CORUM) [PMID 12226669]; CDC40 (CORUM) [PMID 12226669]; CDC5L (CORUM) [PMID 12226669]; CDK12 (CORUM) [PMID 12226669]; CENPA (CORUM) [PMID 15009096]; CENPB (CORUM) [PMID 15009096]; CENPC (CORUM) [PMID 15009096]; CENPH (CORUM) [PMID 15009096]; CENPI (CORUM) [PMID 15009096]; CENPK (CORUM) [PMID 15009096]; CENPL (CORUM) [PMID 15009096]; CENPM (CORUM) [PMID 15009096]; CENPO (CORUM) [PMID 15009096]; CENPU (CORUM) [PMID 15009096].
VIRMA is in a complex with CFAP20 (CORUM) [PMID 12226669]; CIRBP (CORUM) [PMID 12226669]; COBLL1 (CORUM) [PMID 15009096]; CPSF6 (CORUM) [PMID 12226669]; CRNKL1 (CORUM) [PMID 12226669]; CTNNBL1 (CORUM) [PMID 12226669]; CUL4A (CORUM) [PMID 15009096]; CWC15 (CORUM) [PMID 12226669]; CWC22 (CORUM) [PMID 12226669]; DDB1 (CORUM) [PMID 15009096]; DDX17 (CORUM) [PMID 12226669]; DDX23 (CORUM) [PMID 12226669]; DDX39B (CORUM) [PMID 12226669]; DDX3X (CORUM) [PMID 12226669]; DDX41 (CORUM) [PMID 12226669]; DDX46 (CORUM) [PMID 12226669]; DDX5 (CORUM) [PMID 12226669]; DHX15 (CORUM) [PMID 12226669]; DHX16 (CORUM) [PMID 12226669]; DHX38 (CORUM) [PMID 12226669, 15009096]; DHX8 (CORUM) [PMID 12226669]; DHX9 (CORUM) [PMID 12226669]; DNAJC8 (CORUM) [PMID 12226669]; EFTUD2 (CORUM) [PMID 12226669]; EIF4A3 (CORUM) [PMID 12226669].
VIRMA is in a complex with ESS2 (CORUM) [PMID 12226669]; FBL (CORUM) [PMID 15009096]; HSPA5 (CORUM) [PMID 15009096]; HSPA8 (CORUM) [PMID 15009096]; HTATSF1 (CORUM) [PMID 12226669]; IGF2BP3 (CORUM) [PMID 12226669]; IK (CORUM) [PMID 12226669]; ISY1 (CORUM) [PMID 12226669]; KIF23 (CORUM) [PMID 15009096]; LSM2 (CORUM) [PMID 12226669]; LSM3 (CORUM) [PMID 12226669]; LSM4 (CORUM) [PMID 12226669]; LSM6 (CORUM) [PMID 12226669]; LSM7 (CORUM) [PMID 12226669]; LUC7L3 (CORUM) [PMID 12226669]; MAGOH (CORUM) [PMID 12226669]; METTL14 (IntAct) [PMID 14681455, 24316715, 29507755]; METTL3 (IntAct) [PMID 14681455, 24316715, 29507755]; MFAP1 (CORUM) [PMID 12226669]; MOV10 (CORUM) [PMID 12226669]; MTREX (CORUM) [PMID 12226669]; NCBP1 (CORUM) [PMID 12226669]; NCBP2 (CORUM) [PMID 12226669]; NUDT21 (CORUM) [PMID 12226669]; NUP93 (CORUM) [PMID 15009096].
VIRMA is in a complex with PABPC1 (CORUM) [PMID 12226669]; PAXBP1 (CORUM) [PMID 12226669]; PLPPR3 (CORUM) [PMID 15009096]; PLRG1 (CORUM) [PMID 12226669]; PPIE (CORUM) [PMID 12226669]; PPIH (CORUM) [PMID 12226669]; PPIL1 (CORUM) [PMID 12226669]; PPIL2 (CORUM) [PMID 12226669]; PPIL3 (CORUM) [PMID 12226669]; PPM1G (CORUM) [PMID 12226669]; PPWD1 (CORUM) [PMID 12226669]; PRP4K (CORUM) [PMID 12226669]; PRPF18 (CORUM) [PMID 12226669]; PRPF19 (CORUM) [PMID 12226669]; PRPF3 (CORUM) [PMID 12226669]; PRPF31 (CORUM) [PMID 12226669]; PRPF4 (CORUM) [PMID 12226669]; PRPF40A (CORUM) [PMID 12226669]; PRPF6 (CORUM) [PMID 12226669]; PRPF8 (CORUM) [PMID 12226669]; PUF60 (CORUM) [PMID 12226669]; RACGAP1 (CORUM) [PMID 15009096]; RBM15 (CORUM) [PMID 12226669]; RBM17 (CORUM) [PMID 12226669]; RBM22 (CORUM) [PMID 12226669].
VIRMA is in a complex with RBM25 (CORUM) [PMID 12226669]; RBM39 (CORUM) [PMID 12226669]; RBM8A (CORUM) [PMID 12226669]; RING1 (CORUM) [PMID 15009096]; RNF2 (CORUM) [PMID 15009096]; RNPS1 (CORUM) [PMID 12226669]; RSF1 (CORUM) [PMID 15009096]; SART1 (CORUM) [PMID 12226669]; SF1 (CORUM) [PMID 12226669]; SF3A1 (CORUM) [PMID 12226669]; SF3A2 (CORUM) [PMID 12226669]; SF3A3 (CORUM) [PMID 12226669]; SF3B1 (CORUM) [PMID 12226669]; SF3B2 (CORUM) [PMID 12226669]; SF3B3 (CORUM) [PMID 12226669]; SF3B4 (CORUM) [PMID 12226669]; SF3B6 (CORUM) [PMID 12226669]; SHCBP1 (CORUM) [PMID 15009096]; SLU7 (CORUM) [PMID 12226669]; SMARCA5 (CORUM) [PMID 15009096]; SMNDC1 (CORUM) [PMID 12226669]; SMU1 (CORUM) [PMID 12226669]; SNRNP200 (CORUM) [PMID 12226669]; SNRNP27 (CORUM) [PMID 12226669]; SNRNP40 (CORUM) [PMID 12226669].
VIRMA is in a complex with SNRNP70 (CORUM) [PMID 12226669]; SNRPA (CORUM) [PMID 12226669]; SNRPA1 (CORUM) [PMID 12226669]; SNRPB (CORUM) [PMID 12226669]; SNRPB2 (CORUM) [PMID 12226669]; SNRPC (CORUM) [PMID 12226669]; SNRPD1 (CORUM) [PMID 12226669]; SNRPD2 (CORUM) [PMID 12226669]; SNRPD3 (CORUM) [PMID 12226669]; SNRPE (CORUM) [PMID 12226669]; SNRPF (CORUM) [PMID 12226669]; SNRPG (CORUM) [PMID 12226669]; SNU13 (CORUM) [PMID 12226669]; SNW1 (CORUM) [PMID 12226669]; SPEN (CORUM) [PMID 12226669]; SRRM1 (CORUM) [PMID 12226669]; SRRM2 (CORUM) [PMID 12226669]; SRRT (CORUM) [PMID 12226669, 15009096]; SRSF1 (CORUM) [PMID 12226669]; SRSF11 (CORUM) [PMID 12226669]; SRSF2 (CORUM) [PMID 12226669]; SRSF3 (CORUM) [PMID 12226669]; SRSF4 (CORUM) [PMID 12226669]; SRSF5 (CORUM) [PMID 12226669]; SRSF6 (CORUM) [PMID 12226669].
VIRMA is in a complex with SRSF7 (CORUM) [PMID 12226669]; SRSF9 (CORUM) [PMID 12226669]; SSRP1 (CORUM) [PMID 15009096]; SUPT16H (CORUM) [PMID 15009096]; SYF2 (CORUM) [PMID 12226669]; TCERG1 (CORUM) [PMID 12226669]; TFIP11 (CORUM) [PMID 12226669]; THOC1 (CORUM) [PMID 12226669]; THOC2 (CORUM) [PMID 12226669]; THOC3 (CORUM) [PMID 12226669]; THOC5 (CORUM) [PMID 12226669]; THOC6 (CORUM) [PMID 12226669]; THOC7 (CORUM) [PMID 12226669]; TRA2B (CORUM) [PMID 12226669]; TRIR (CORUM) [PMID 12226669]; TXNL4A (CORUM) [PMID 12226669]; U2AF1 (CORUM) [PMID 12226669]; U2AF2 (CORUM) [PMID 12226669]; U2SURP (CORUM) [PMID 12226669]; USP39 (CORUM) [PMID 12226669]; WBP11 (CORUM) [PMID 12226669]; WDR11 (CORUM) [PMID 15009096]; WTAP (IntAct/CORUM) [PMID 12226669, 14681455, 15009096, 24316715, 29507755]; XAB2 (CORUM) [PMID 12226669]; ZC3H13 (IntAct/CORUM) [PMID 14681455, 15009096, 24316715, 29507755].
VIRMA is in a complex with ZFP91 (CORUM) [PMID 15009096]; ZNF207 (CORUM) [PMID 12226669].